Disease: female breast cancer
Species: Drosophila melanogaster
Database: Alliance of Genome Resources disease annotations
Description: A breast cancer that develops from breast tissue in females.
Identifier: DOID:0050671
Parent terms: is a breast cancer
Child terms with annotated genes: female breast carcinoma (2)
Evidence codes: IEA electronic annotation

Associated genes (7):
- CTCF (CTCF): implicated via orthology, IEA based on CTCF (Hsa)
- dop (drop out): implicated via orthology, IEA based on MAST1 (Hsa)
- FANCI (Fanconi anemia complementation group I): implicated via orthology, IEA based on FANCI (Hsa)
- lok (loki): implicated via orthology, IEA based on CHEK2 (Hsa)
- PolH (DNA polymerase eta): implicated via orthology, IEA based on POLH (Hsa)
- Rtel1 (Regulator of telomere elongation helicase 1): implicated via orthology, IEA based on RTEL1 (Hsa)
- tefu (telomere fusion): implicated via orthology, IEA based on ATM (Hsa)

Further genes annotated to more specific terms (2):
btl, htl
